# MC2050

Organism: Homo sapiens
Source: DGIdb

Targets (4):
- PARP1 (poly(ADP-ribose) polymerase 1): inhibitor; GuideToPharmacology
- TNKS2 (tankyrase 2): inhibitor; GuideToPharmacology
- PARP2 (poly(ADP-ribose) polymerase 2): inhibitor; GuideToPharmacology
- TNKS (tankyrase): inhibitor; GuideToPharmacology
